Organism: Homo sapiens
Source: Harmonizome dataset GeneSigDB Published Gene Signatures
Set type: PubMedID
Association: gene-PubMedID associations by PubMedID of publication reporting gene signature
Measurement: association by data aggregation

Genes (47):
- BAD (BCL2 associated agonist of cell death)
- SERTAD1 (SERTA domain containing 1)
- CKS2 (CDC28 protein kinase regulatory subunit 2)
- KAT2B (lysine acetyltransferase 2B)
- TUSC2 (tumor suppressor 2, mitochondrial calcium regulator)
- GPS2 (G protein pathway suppressor 2)
- CDT1 (chromatin licensing and DNA replication factor 1)
- PDS5B (PDS5 cohesin associated factor B)
- PPBP (pro-platelet basic protein)
- GPS1 (G protein pathway suppressor 1)
- SASS6 (SAS-6 centriolar assembly protein)
- EREG (epiregulin)
- BCL2L1 (BCL2 like 1)
- PHB1 (prohibitin 1)
- CUL2 (cullin 2)
- BIK (BCL2 interacting killer)
- PIN1 (peptidylprolyl cis/trans isomerase, NIMA-interacting 1)
- BAK1 (BCL2 antagonist/killer 1)
- SKP2 (S-phase kinase associated protein 2)
- ATR (ATR checkpoint kinase)
- PA2G4 (proliferation-associated 2G4)
- INSIG1 (insulin induced gene 1)
- TXNL4B (thioredoxin like 4B)
- RHOG (ras homolog family member G)
- FOSL1 (FOS like 1, AP-1 transcription factor subunit)
- ZPR1 (ZPR1 zinc finger)
- PGF (placental growth factor)
- NRAS (NRAS proto-oncogene, GTPase)
- EP300 (EP300 lysine acetyltransferase)
- HOXC10 (homeobox C10)
- CDK4 (cyclin dependent kinase 4)
- EGFR (epidermal growth factor receptor)
- HRAS (HRas proto-oncogene, GTPase)
- TP53BP2 (tumor protein p53 binding protein 2)
- NRP1 (neuropilin 1)
- SPHK1 (sphingosine kinase 1)
- CD70 (CD70 molecule)
- ANAPC4 (anaphase promoting complex subunit 4)
- POLR3D (RNA polymerase III subunit D)
- BCLAF1 (BCL2 associated transcription factor 1)
- CHMP1A (charged multivesicular body protein 1A)
- IGFBP4 (insulin like growth factor binding protein 4)
- RAB4B (RAB4B, member RAS oncogene family)
- CDC34 (cell division cycle 34, ubiquitin conjugating enzyme)
- IL15RA (interleukin 15 receptor subunit alpha)
- ANAPC2 (anaphase promoting complex subunit 2)
- CDKN2A (cyclin dependent kinase inhibitor 2A)

Gene list: 17638893-Table1
Study: PMID:17638893
Link: http://genesigdb.org/genesigdb/signaturedetail.jsp?signatureId=17638893-Table1
